vitelliform macular dystrophy
Drosophila melanogaster, Alliance of Genome Resources disease annotations

A macular degeneration that it is characterized by the disruption of cells in a small area near the center of the retina, the macula and may cause progressive vision loss.

Identifier: DOID:0050661
Synonyms: juvenile-onset vitelliform macular dystrophy; vitelliform dystrophy; vitelliform macular dystrophies
Parent terms: is a macular degeneration; is a Hereditary Eye Diseases
Evidence codes: IEA electronic annotation

Associated genes (4):
- Best1 (Bestrophin 1): implicated via orthology, IEA based on BEST1 (Hsa)
- Best2 (Bestrophin 2): implicated via orthology, IEA based on BEST1 (Hsa), Best1 (Mmu)
- Best3 (Bestrophin 3): implicated via orthology, IEA based on BEST1 (Hsa), Best1 (Mmu)
- HtrA2 (HTRA2-related serine protease): implicated via orthology, IEA based on HTRA1 (Hsa)
